# PKIG

Organism: Homo sapiens
Source: Harmonizome dataset Pathway Commons Protein-Protein Interactions
Set type: interacting protein
Association: protein-protein associations from low-throughput or high-throughput protein-protein interaction data
Measurement: association by data aggregation

protein kinase (cAMP-dependent, catalytic) inhibitor gamma. This gene encodes a member of the protein kinase inhibitor family. Studies of a similar protein in mice suggest that this protein acts as a potent competitive cAMP-dependent protein kinase inhibitor, and is a predominant form of inhibitor in various tissues. The encoded protein may be involved in osteogenesis. Alternative splicing results in multiple transcript variants. [provided by RefSeq, Jul 2013] (NCBI Entrez Gene Database, 11142)

Genes (5):
DYNLL1, KPTN, PRKACA, RAB25, RPA3

Link: http://www.ncbi.nlm.nih.gov/gene/11142
